FUSARIC ACID
Homo sapiens, DGIdb

Targets (7):
- BAZ2B (bromodomain adjacent to zinc finger domain 2B): DTC
- CBFB (core-binding factor subunit beta): DTC
- EHMT2 (euchromatic histone lysine methyltransferase 2): DTC
- HIF1A (hypoxia inducible factor 1 subunit alpha): DTC
- KDM4E (lysine demethylase 4E): DTC
- L3MBTL1 (L3MBTL histone methyl-lysine binding protein 1): DTC
- RUNX1 (RUNX family transcription factor 1): DTC
